Organism: Homo sapiens
Source: ChIP-Atlas target genes
Method: ChIP-seq peaks within 1 kb of the transcription start site, averaged over public experiments; at most 1,000 genes are listed

Genes ranked by mean peak score (2):
LIG4, ABHD13

Factor: FBXO44 (F-box protein 44)
